Organism: Homo sapiens
Source: miEAA, miRWalk GO mature

microRNAs (42):
hsa-miR-320a-3p, hsa-miR-92b-3p, hsa-miR-1226-3p, hsa-miR-744-5p, hsa-miR-193b-3p, hsa-miR-10b-5p, hsa-miR-17-5p, hsa-miR-124-3p, hsa-miR-324-5p, hsa-miR-1-3p, hsa-let-7e-5p, hsa-miR-335-5p, hsa-miR-15b-5p, hsa-miR-7-5p, hsa-miR-424-5p, hsa-let-7b-5p, hsa-miR-149-5p, hsa-miR-125b-5p, hsa-miR-192-5p, hsa-miR-222-3p, hsa-miR-503-5p, hsa-miR-423-5p, hsa-miR-148b-3p, hsa-miR-25-3p, hsa-miR-29b-3p,
hsa-miR-32-5p, hsa-miR-324-3p, hsa-miR-9-5p, hsa-miR-30b-5p, hsa-miR-96-5p, hsa-miR-26b-5p, hsa-miR-615-3p, hsa-miR-106b-5p, hsa-miR-346, hsa-miR-215-5p, hsa-miR-19a-3p, hsa-miR-769-5p, hsa-miR-92a-3p, hsa-miR-484, hsa-miR-23b-3p, hsa-miR-185-5p, hsa-miR-3679-3p

microRNA set: GO0043021 ribonucleoprotein complex binding
